# decreased circulating copper level

Organism: Mus musculus
Source: Mouse Genome Informatics, Mammalian Phenotype annotations of single-gene genotypes

less than the normal concentration of copper in the blood

Genes whose perturbation gives this phenotype (4):
- Atp7b (ATPase, copper transporting, beta polypeptide): Atp7b<tx>/Atp7b<tx> PMID:6863890
- Steap3 (STEAP family member 3): Steap3<fred>/Steap3<fred> PMID:18955558
- Rgsc1740: Rgsc1740/Rgsc1740<+>
- Atp7a (ATPase, copper transporting, alpha polypeptide): Atp7a<Mo-br>/Y PMID:4858102

Identifier: MP:0006349
Synonyms: hypocupraemia; hypocupremia; reduced circulating copper level
Parent terms: is a abnormal circulating copper level; is a decreased circulating mineral level
